Organism: Homo sapiens
Source: Harmonizome dataset GO Biological Process Annotations 2025
Set type: biological process
Association: gene-biological process associations from curated gene annotations
Measurement: association by literature curation

Genes (27):
CHD7 CIBAR1 COMP CORIN DKK1 GLI3 GREM1 IFT122 INTU IQCE KAT2A KAT2B KDF1 KREMEN1 KREMEN2 LNPK MAP3K20 MEGF8 NOG PCSK5 PTCH1 RSPO2 SALL1 SMOC1 TBX4
ZNF141 ZNRF3

Gene list: limb development
The process whose specific outcome is the progression of a limb over time, from its formation to the mature structure. A limb is an appendage of an animal used for locomotion or grasping. Examples include legs, arms or some types of fin. (Gene Ontology, GO_0060173)
Link: http://amigo.geneontology.org/amigo/term/GO:0060173
